cell morphogenesis involved in differentiation
Homo sapiens, Harmonizome dataset GO Biological Process Annotations 2015

The change in form (cell shape and size) that occurs when relatively unspecialized cells, e.g. embryonic or regenerative cells, acquire specialized structural and/or functional features that characterize the cells, tissues, or organs of the mature organism or some other relatively stable phase of the organism's life history. (Gene Ontology, GO_0000904)

Link: http://amigo.geneontology.org/amigo/term/GO:0000904
Set type: biological process

Genes (153):
ABL1, ADAM15, AKIP1, AMELX, ANTXR1, ARHGEF26, ARL13B, AXL, BASP1, BCL11B, BMP2, BMP4, BMP7, C1GALT1C1, CABP4, CDH1, CGN, CITED1, CLDN3, CLIC4, CNMD, COL18A1, CRYGB, CTNNB1, CUL3,
CUL7, DAB2, DACT2, DKK1, EFNA1, EOMES, EPB41L5, EPHA1, EPHA2, EPHB3, ESRRB, FER, FERMT2, FERMT3, FGF8, FGFR2, FGFRL1, FLNA, FN1, FOXF2, FZD4, FZD7, GATA3, GDNF, GREM1,
GRHL2, GRK1, GSK3B, HAS2, HEG1, HES1, HEY1, HEY2, HEYL, HGF, HIF1A, HMGA2, HNRNPAB, HOXA13, HRH2, ID1, IFT88, IHH, ILK, ITGA4, ITGA8, ITGAV, ITGB1, ITGB3, ITGB7,
KIF14, LAMA5, LAMB1, LAMC1, LAMC3, LEF1, LIMS1, LOXL2, LOXL3, LRP6, MAP3K1, MATN1, MEF2C, MERTK, MET, MICALL2, MSX1, MSX2, NFATC1, NODAL, NOG, NOTCH1, NOTCH4, OLFM1, PARVA,
PAX2, PAX8, PEAK1, PLOD3, POPDC1, PROX1, PXN, RAB1A, RAB25, RAC1, RADIL, RB1, RBPJ, RELN, RFLNB, RILPL1, RILPL2, RNASE10, RTN4, S100A4, SALL1, SIX2, SLC1A3, SLITRK6, SMAD4,
SMO, SNAI1, SNAI2, SOX17, SOX9, SPR, SRC, SRCIN1, SRGAP2, STC1, TBC1D20, TCF15, TEK, TGFB1, TGFB2, TGFBR1, TGFBR3, TNMD, TRIM28, TYRO3, VAMP3, VSIG1, WDPCP, WNT16, WNT2,
WNT4, WNT5A, WT1
